Relations of Homo sapiens NOP14-AS1 in curated interaction databases, through Pathway Commons

NOP14-AS1 interacts with VIRMA (BioGRID) [PMID 29507755].